# ataxia-oculomotor apraxia 4

Organism: Homo sapiens
Source: Rat Genome Database disease ontology annotations
Evidence codes: IAGP association of genotype and phenotype

An autosomal recessive cerebellar ataxia that is characterized by onset of dystonia and ataxia in the first decade and that has material basis in homozygous or compound heterozygous mutation in the PNKP gene on chromosome 19q13.

Genes annotated directly (1):
- PNKP (polynucleotide kinase 3'-phosphatase): IAGP from ClinVar; IAGP from OMIM; IAGP from ClinVar PMID:17576681; 4 more

Identifier: DOID:0081383
Synonyms: AOA4; ataxia-oculomotor apraxia type 4; ataxia with oculomotor apraxia type 4
Parent terms: is a autosomal recessive cerebellar ataxia; is a apraxia; is a ataxia telangiectasia; is a Hereditary Eye Diseases
